Organism: Homo sapiens
Source: HGNC gene groups

Members (3):
- ORMDL1
- ORMDL2
- ORMDL3

Gene group: ORMDL sphingolipid biosynthesis regulators (ORMDL)
Serine palmitoyltransferase (SPT) is the first and rate-limiting enzyme required for the synthesis of all sphingolipids. SPT is a multi-subunit enzyme, the level of activity of which is controlled by the regulatory subunits known as the ORMDLs. There are three isoforms (ORMDL1-3) in mammalian cells and tissues. References: PMID:40548458.
Identifier: HGNC group 3605
Parent terms: subgroup of Serine palmitoyltransferase complex subunits
